# Acceleration

Organism: Homo sapiens
Source: Enrichr library PhenGenI Association 2021
Set type: genes mapped to variants associated with a trait
Resource: https://www.ncbi.nlm.nih.gov/gap/phegeni

Genes (27):
R3HDM2P2, TMEM132E-DT, ZNF385D, GRIK2, LINC01108, TENM2, SOSTDC1, RPS15P6, KANK1, MTCL1P1, CUL4A, ATXN8OS, CRACD, MTND2P19, MIR6774, SORBS2, SLC10A7, MAT2B, SAMD12, CCL1, RPL9P13, FTO, LINC01082, OXA1L, LOC101927081,
CHODL, RPL6P17
